Organism: Rattus norvegicus
Source: Gene Ontology annotations
Aspect: cellular component
Evidence codes: IBA biological aspect of ancestor; IDA direct assay; IEA electronic annotation; ISO sequence orthology; ISS sequence or structural similarity

Genes annotated directly (12):
- Ppp1r15b: is active in, ISO | part of, IBA; IEA; ISO
- Ppp1r15a: is active in, ISO | part of, IBA; ISO
- Shoc2 (SHOC2 leucine-rich repeat scaffold protein): part of, ISS; IEA; ISO
- Ppp1r3b: part of, IDA PMID:7720853; IEA; IBA
- Hras (HRas proto-oncogene, GTPase): part of, ISO
- Kras (KRAS proto-oncogene, GTPase): part of, IEA; ISO
- Ppp1r3g: part of, ISO
- Ppp1cc: part of, IEA; ISO
- Mras (muscle RAS oncogene homolog): part of, ISO
- Ppp1cb: part of, IDA PMID:7720853
- Ppp1ca: part of, IDA PMID:7720853; IEA; ISO
- Nck1 (NCK adaptor protein 1): part of, IEA; ISO

Genes annotated directly: part of, IBA (5):
- Ppp1r3a
- Ppp1r3c
- Ppp1r3d
- Ppp1r3e
- Ppp1r3f

Further genes annotated to more specific terms (5):
- Ppp1r10
- Ppp1r12a
- Prr3 (proline rich 3)
- Tox4 (TOX high mobility group box family member 4)
- Wdr82 (WD repeat domain 82)

GO term: protein phosphatase type 1 complex
A protein complex that possesses magnesium-dependent protein serine/threonine phosphatase (AMD phosphatase) activity, and consists of a catalytic subunit and one or more regulatory subunits that dictates the phosphatase's substrate specificity, function, and activity.
Identifier: GO:0000164
Parent terms: is a protein serine/threonine phosphatase complex; part of cytoplasm
Child terms with annotated genes: PTW/PP1 phosphatase complex (8)
